Organism: Homo sapiens
Source: ENCODE eCLIP, as collected in the RBP Gene Set Collection v1.0
Content: genes whose RNA carries reproducible eCLIP peaks of the protein in the named cell line

Bound RNAs (11):
- RNU6-9 (RNA, U6 small nuclear 9)
- SHF (Src homology 2 domain containing F)
- FLVCR2 (FLVCR choline and putative heme transporter 2)
- RNA5SP481 (RNA, 5S ribosomal pseudogene 481)
- RN7SKP148 (RN7SK pseudogene 148)
- RNA5SP387 (RNA, 5S ribosomal pseudogene 387)
- CTC1 (CST telomere replication complex component 1)
- RNA5SP226 (RNA, 5S ribosomal pseudogene 226)
- RN7SKP230 (RN7SK pseudogene 230)
- TIMP4 (TIMP metallopeptidase inhibitor 4)
- ATP5F1E (ATP synthase F1 subunit epsilon)

RNA-binding protein and cell line: SBDS K562
